Organism: Homo sapiens
Source: Probes & Drugs

Targets (13):
- HDAC1 (histone deacetylase 1): biochemical pActivity 5.86; cellular pActivity 6.05
- HDAC10 (histone deacetylase 10): biochemical pActivity 5.86; cellular pActivity 6.05
- HDAC11 (histone deacetylase 11): biochemical pActivity 5.86; cellular pActivity 6.05
- HDAC2 (histone deacetylase 2): biochemical pActivity 6.67; cellular pActivity 6.51
- HDAC3 (histone deacetylase 3): biochemical pActivity 5.86; cellular pActivity 6.05
- HDAC4 (histone deacetylase 4): biochemical pActivity 5.86; cellular pActivity 6.05
- HDAC5 (histone deacetylase 5): biochemical pActivity 5.86; cellular pActivity 6.05
- HDAC6 (histone deacetylase 6): biochemical pActivity 5.86; cellular pActivity 6.05
- HDAC7 (histone deacetylase 7): biochemical pActivity 5.86; cellular pActivity 6.05
- HDAC8 (histone deacetylase 8): biochemical pActivity 5.86; cellular pActivity 6.05
- HDAC9 (histone deacetylase 9): biochemical pActivity 5.86; cellular pActivity 6.05
- KCNH2 (potassium voltage-gated channel subfamily H member 2): cellular pActivity 4.5
- NCOR1 (nuclear receptor corepressor 1): biochemical pActivity 6.63

Compound: Chidamide
